# TG(20:1(11Z)/20:3n6/18:3(6Z,9Z,12Z))

Organism: Homo sapiens
Source: Harmonizome dataset HMDB Metabolites of Enzymes
Set type: metabolite
Association: protein-metabolite associations by manual literature curation
Measurement: association by literature curation

Genes (34):
- APOC3 (apolipoprotein C3)
- SLC27A1 (solute carrier family 27 member 1)
- PNLIP (pancreatic lipase)
- CETP (cholesteryl ester transfer protein)
- PLB1 (phospholipase B1)
- P4HB (prolyl 4-hydroxylase subunit beta)
- CD36 (CD36 molecule (CD36 blood group))
- LIPC (lipase C, hepatic type)
- CPT2 (carnitine palmitoyltransferase 2)
- LIPF (lipase F, gastric type)
- PNPLA4 (patatin like domain 4, phospholipase and triacylglycerol lipase)
- CES1 (carboxylesterase 1)
- PNLIPRP2 (pancreatic lipase related protein 2 (gene/pseudogene))
- DGAT2 (diacylglycerol O-acyltransferase 2)
- CPT1B (carnitine palmitoyltransferase 1B)
- PNLIPRP1 (pancreatic lipase related protein 1)
- APOA4 (apolipoprotein A4)
- APOA5 (apolipoprotein A5)
- APOA1 (apolipoprotein A1)
- LPL (lipoprotein lipase)
- MGLL (monoglyceride lipase)
- LIPA (lipase A, lysosomal acid type)
- MTTP (microsomal triglyceride transfer protein)
- CPT1A (carnitine palmitoyltransferase 1A)
- APOE (apolipoprotein E)
- MOGAT2 (monoacylglycerol O-acyltransferase 2)
- LIPE (lipase E, hormone sensitive type)
- MOGAT1 (monoacylglycerol O-acyltransferase 1)
- APOB (apolipoprotein B)
- MOGAT3 (monoacylglycerol O-acyltransferase 3)
- CEL (carboxyl ester lipase)
- PNPLA3 (patatin like domain 3, 1-acylglycerol-3-phosphate O-acyltransferase)
- DGAT1 (diacylglycerol O-acyltransferase 1)
- LIPG (lipase G, endothelial type)

Link: http://www.hmdb.ca/metabolites/HMDB50647
